Organism: Canis lupus familiaris
Source: Gene Ontology annotations
Aspect: molecular function
Evidence codes: IBA biological aspect of ancestor; IEA electronic annotation; ISS sequence or structural similarity

Genes annotated directly (5):
- PPARD: enables, IEA; ISS; IBA
- PPARG: enables, IEA; IBA; ISS
- AR: enables, IEA; IBA; ISS
- PPARA: enables, IEA; IBA; ISS
- ARNT: contributes to, IEA

Genes annotated directly: enables, IBA; IEA (9):
AHR, AHRR, ESR1, HNF4A, LOC607038, NR1D1, NR1D2, NR3C1, RXRB

Genes annotated directly: enables, IEA; IBA (7):
- ESR2
- NR1H2
- NR1H4
- NR1I3
- RARA
- THRA
- VDR

Genes annotated directly: enables, IEA (16):
- ESRRG
- NKX3-1 (NK3 homeobox 1)
- NR1H3
- NR1I2
- NR4A1
- NR4A2
- NR4A3
- NR5A1
- NR5A2
- RARB
- RARG
- RORA
- RORB
- RORC
- STAT3 (signal transducer and activator of transcription 3)
- THRB

Genes annotated directly: enables, IBA (11):
- A0A8I3P1G5
- ESRRA
- NR3C2
- NR6A1
- NR2E3
- NR2F6
- NR2E1
- HNF4G
- PGR
- NR2C2
- NR2C1

Further genes annotated to more specific terms (9):
- ESRRB
- PAQR8
- OR51E2
- PDE3A (phosphodiesterase 3A)
- RXRG
- RXRA
- ABHD2 (abhydrolase domain containing 2, acylglycerol lipase)
- PAQR7
- GPER1

GO term: nuclear receptor activity
A DNA-binding transcription factor activity regulated by binding to a ligand that modulates the transcription of specific gene sets transcribed by RNA polymerase II. Nuclear receptor ligands are usually lipid-based (such as a steroid hormone) and the binding of the ligand to its receptor often occurs in the cytosol, which leads to its translocation to the nucleus.
Identifier: GO:0004879
Synonyms: ligand-activated sequence-specific DNA binding RNA polymerase II transcription factor activity; RNA polymerase II transcription factor activity, ligand-activated sequence-specific DNA binding
Parent terms: is a DNA-binding transcription factor activity, RNA polymerase II-specific; is a signaling receptor activity; is a ligand-modulated transcription factor activity
Child terms with annotated genes: nuclear steroid receptor activity (16); bile acid nuclear receptor activity (2)
